erythrocyte maturation (GO:0043249)
Danio rerio, FishEnrichr library GO Biological Process GeneRIF

Set type: genes linked to the term through PubMed papers that mention both

Genes (9):
arhgef3, bdh2, dre-mir-451a, eif1axb, gata2a, meis1b, ptpn9a, stat3, vap
